Gene set: Clarithromycin
Species: Homo sapiens
Database: Harmonizome dataset HMDB Metabolites of Enzymes
Description: The 6-O-methyl ether of erythromycin A, clarithromycin is a macrolide antibiotic used in the treatment of respiratory-tract, skin and soft-tissue infections. It is also used to eradicate Helicobacter pylori in the treatment of peptic ulcer disease. It prevents bacteria from growing by interfering with their protein synthesis. (Chemical Entities of Biological Interest Ontology, CHEBI_3732)
Link: http://www.hmdb.ca/metabolites/HMDB15342
Set type: metabolite
Association: protein-metabolite associations by manual literature curation
Measurement: association by literature curation

Genes (7):
ABCB1 CYP1A2 CYP2C19 CYP3A4 CYP3A5 CYP3A7 SLC22A7
